regulation of nucleosome density (GO:0060303)
Drosophila melanogaster, FlyEnrichr library GO Biological Process GeneRIF Predicted zscore

Set type: genes predicted for the term from their co-expression with genes already linked to it

Genes (11):
- Caf1-55 (Chromatin assembly factor 1, p55 subunit)
- Chro (Chromator)
- CoRest (CoRest)
- dup (double parked)
- Incenp (Inner centromere protein)
- mod(mdg4) (modifier of mdg4)
- nito (spenito)
- polo (polo)
- polybromo (polybromo)
- Prp40 (pre-mRNA processing factor 40)
- Uba2 (Ubiquitin-like activating enzyme 2)
